Gene set: MYLK human kinase ARCHS4 coexpression
Species: Homo sapiens
Database: Enrichr library ARCHS4 Kinases Coexp
Set type: genes whose expression correlates most with the named gene across public RNA-seq samples
Resource: http://amp.pharm.mssm.edu/archs4

Genes (299):
ADAMTS12, JCAD, ALDH1L2, MGLL, ITGA11, TAGLN, GPX8, SMTN, PKD2, TMEM119, EXT1, PCDHGB5, FERMT2, SERTM2, MYO1C, ANGPTL2, TSPAN9, MRGPRF, PALLD, LMOD1, ACTG2, SVEP1, PEAR1, KDELR3, CAV1,
THBS1, C1R, MSRB3, TRIO, VASN, HEG1, GAS6, PXDN, SPOCD1, HTRA1, BMP1, ARHGEF12, COL16A1, COL6A3, PDE5A, DDR2, MICAL2, FBLN2, SLMAP, FILIP1L, COL4A2, CAVIN2, KANK2, CYBRD1, CSRP1,
SNX33, ADAMTS2, SULF1, SCARF2, IGFBP4, GPR176, MYH9, STARD13, SNX18, ZC3H7B, MCFD2, COL12A1, EMILIN1, CDC42EP3, PSG5, PALM2AKAP2, PTGS1, CD151, NEK7, FAT4, EPAS1, DOCK1, DST, EFEMP2, SH3PXD2A,
ADAM9, AHNAK, MXRA7, BDKRB2, CHRM2, TWIST2, COL1A2, SPARC, TRHDE, GEM, SEPTIN11, DCN, IRAG1, PHLDB1, MRC2, CTIF, LEPROT, TCF21, RECK, ADAMTS1, DENND2B, NBL1, FBXO32, PCOLCE, COL5A2,
MXRA8, ARHGEF17, AMOTL2, LRRC32, MXRA5, IGFBP5, CD248, SH3BP4, KIRREL1, AC090094.1, NID1, FBLIM1, OSR2, MYH11, SOCS5, TRPA1, LAYN, COL6A2, FKBP9, LOX, ATP8B1, RCN3, YAP1, TACC1, WNT2,
MKX, PEAK1, P3H3, COL8A1, TPM4, CREB3L1, FAM114A1, CRIM1, QSOX1, AEBP1, SSC5D, LRP1, DLC1, TPM2, ABCC4, VEGFC, NT5E, CCN1, CALU, AOPEP, FLNC, ITGBL1, AFAP1, TNFRSF11B, ITGAV,
USP53, SH3D19, CITED2, RRBP1, LAMC1, PLOD1, COL1A1, ZNF469, PGM5, TRAM1, OXTR, PTPRK, COPZ2, PPP1R12B, IL1R1, NFATC4, ZCCHC24, FN1, CAV2, RPS6KA2, RAB23, CALD1, ALPK2, ZHX3, THBS2,
EVC, NTN4, CCDC80, SERPINH1, ANTXR1, LAMB1, LTBP2, CACNA1C, DSEL, CNOT12, ITGA5, WNT5A, LAMA4, TGFB1I1, SNAI2, CNN1, LIMA1, GPC1, TBX3, RAI14, PAMR1, PRRX1, FRMD6, LAMB2, TNS2,
EHD2, TNS1, ADGRA2, TEAD1, SYNPO2, MFAP4, CLMP, ILK, IL6ST, PODN, PCDH18, TRAM2, SAMD4A, GREM1, CAPN2, FOXF1, CAVIN1, CKAP4, ATP2B4, TBX5, DKK3, GALNT5, WNT5B, ABLIM3, LPAR1,
LTBP1, TMTC1, FAT1, PDGFRA, OSMR, CTHRC1, COL6A1, BDNF, C1S, CRISPLD2, GNG12, EHD3, FKBP10, THSD4, ACTN1, RRAS, MYOCD, NDST1, CALHM5, ITGA8, TIMP2, ARSJ, CDH11, C12orf75, VCL,
IRS1, FSTL1, TNS3, CEMIP, NIBAN2, MFGE8, GLT8D2, ITGA1, TLN1, MACF1, NID2, RBMS2, COL15A1, TAX1BP3, H6PD, PTPRM, LMO7, LGALS1, PARVA, ITGB1, CLIC4, FBN1, NFIC, RP11-231C18.3, PTK7,
LPP, COL5A1, FLNA, MYOF, PRKG1, PDGFRB, LOXL1, TWSG1, LMNA, LAMA2, MAP3K7CL, ADAM33, ACTA2, LOXL2, BNC2, HDLBP, DAB2, ITGB5, IGFBP7, MMP2, SYDE1, PXDC1, ANO6, FBLN5
